Gene list: PMC10779100__F2
Species: Homo sapiens
Database: Harmonizome dataset PFOCR Pathway Figure Associations 2024
Description: TAM receptors and their downstream signaling pathways in osteoblasts (Pathway Figure Optical Character Recognition, )
Study: PMC10779100
Link: https://pfocr.wikipathways.org/figures/PMC10779100__F2.html
Set type: pathway
Association: protein-pathway associations extracted from figures in published literature
Measurement: association by literature curation

Genes (15):
APC, AXL, CTNNB1, DKK1, GAS6, GSK3B, IGF1, IGF1R, IRS1, JAK2, MERTK, PROS1, RHOA, TYRO3, VAV2
